Gene list: increased bleeding time
Species: Mus musculus (genes given as human orthologs)
Database: Harmonizome dataset MPO Gene-Phenotype Associations
Description: Prolongation of the time taken for a standardized skin cut of fixed depth and length to stop bleeding. (Human Phenotype Ontology, HP_0003010)
Link: http://www.informatics.jax.org/searches/Phat.cgi?id=MP:0005606
Set type: phenotype
Association: gene-phenotype associations from phenotyping studies of knockout mice
Measurement: association by various assays depending on phenotype

Genes (71):
- ABCG5 (ATP binding cassette subfamily G member 5)
- ANO6 (anoctamin 6)
- AP3B1 (adaptor related protein complex 3 subunit beta 1)
- AP3D1 (adaptor related protein complex 3 subunit delta 1)
- BLOC1S4 (biogenesis of lysosomal organelles complex 1 subunit 4)
- BLOC1S5 (biogenesis of lysosomal organelles complex 1 subunit 5)
- BLOC1S6 (biogenesis of lysosomal organelles complex 1 subunit 6)
- CD151 (CD151 molecule (Raph blood group))
- CD40LG (CD40 ligand)
- CLIC1 (CLIC family member 1)
- DOCK7 (dedicator of cytokinesis 7)
- DTNBP1 (dystrobrevin binding protein 1)
- ENTPD1 (ectonucleoside triphosphate diphosphohydrolase 1)
- F10 (coagulation factor X)
- F11 (coagulation factor XI)
- F13A1 (coagulation factor XIII A chain)
- F2 (coagulation factor II, thrombin)
- F2RL2 (coagulation factor II thrombin receptor like 2)
- F2RL3 (F2R like thrombin or trypsin receptor 3)
- F9 (coagulation factor IX)
- FADS2 (fatty acid desaturase 2)
- FERMT3 (FERM domain containing kindlin 3)
- FGG (fibrinogen gamma chain)
- GALNT1 (polypeptide N-acetylgalactosaminyltransferase 1)
- GNAQ (G protein subunit alpha q)
- GP1BA (glycoprotein Ib platelet subunit alpha)
- GP1BB (glycoprotein Ib platelet subunit beta)
- GSN (gelsolin)
- HPS1 (HPS1 biogenesis of lysosomal organelles complex 3 subunit 1)
- HPS3 (HPS3 biogenesis of lysosomal organelles complex 2 subunit 1)
- HPS4 (HPS4 biogenesis of lysosomal organelles complex 3 subunit 2)
- HPS5 (HPS5 biogenesis of lysosomal organelles complex 2 subunit 2)
- INPP5D (inositol polyphosphate-5-phosphatase D)
- ITGA2B (integrin subunit alpha 2b)
- ITGB3 (integrin subunit beta 3)
- KIT (KIT proto-oncogene, receptor tyrosine kinase)
- KLKB1 (kallikrein B1)
- LNPK (lunapark, ER junction formation factor)
- LYST (lysosomal trafficking regulator)
- MFAP2 (microfibril associated protein 2)
- MGAT4B (alpha-1,3-mannosyl-glycoprotein 4-beta-N-acetylglucosaminyltransferase B)
- MPIG6B (megakaryocyte and platelet inhibitory receptor G6b)
- MPL (MPL proto-oncogene, thrombopoietin receptor)
- MYH9 (myosin heavy chain 9)
- NBEAL2 (neurobeachin like 2)
- P2RY1 (purinergic receptor P2Y1)
- P2RY12 (purinergic receptor P2Y12)
- PAPSS2 (3'-phosphoadenosine 5'-phosphosulfate synthase 2)
- PTGS1 (prostaglandin-endoperoxide synthase 1)
- PTTG1 (PTTG1 regulator of sister chromatid separation, securin)
- RAB27A (RAB27A, member RAS oncogene family)
- RABGGTA (Rab geranylgeranyltransferase subunit alpha)
- RANBP10 (RAN binding protein 10)
- RAP1B (RAP1B, member of RAS oncogene family)
- RASGRP2 (RAS guanyl releasing protein 2)
- SELP (selectin P)
- SELPLG (selectin P ligand)
- SHH (sonic hedgehog signaling molecule)
- SLC7A11 (solute carrier family 7 member 11)
- ST3GAL4 (ST3 beta-galactoside alpha-2,3-sialyltransferase 4)
- STIM1 (stromal interaction molecule 1)
- TBXA2R (thromboxane A2 receptor)
- TBXAS1 (thromboxane A synthase 1)
- THBS2 (thrombospondin 2)
- TREML1 (triggering receptor expressed on myeloid cells like 1)
- TUBB1 (tubulin beta 1 class VI)
- TXNIP (thioredoxin interacting protein)
- TYRP1 (tyrosinase related protein 1)
- VPS33A (VPS33A core subunit of CORVET and HOPS complexes)
- VWF (von Willebrand factor)
- WDR1 (WD repeat domain 1)
